Organism: Canis lupus familiaris
Source: Gene Ontology annotations
Aspect: biological process
Evidence codes: IEA electronic annotation

Genes annotated directly (1):
- TRPV4 (transient receptor potential cation channel subfamily V member 4): involved in, IEA

Further genes annotated to more specific terms (23):
- CACNA1A (calcium voltage-gated channel subunit alpha1 A)
- CACNA1B (calcium voltage-gated channel subunit alpha1 B)
- CACNA1C (calcium voltage-gated channel subunit alpha1 C)
- CACNA1D (calcium voltage-gated channel subunit alpha1 D)
- CACNA1E (calcium voltage-gated channel subunit alpha1 E)
- CACNA1F (calcium voltage-gated channel subunit alpha1 F)
- CACNA1G (calcium voltage-gated channel subunit alpha1 G)
- CACNA1H (calcium voltage-gated channel subunit alpha1 H)
- CACNA1I (calcium voltage-gated channel subunit alpha1 I)
- CACNA1S (calcium voltage-gated channel subunit alpha1 S)
- NALF1 (NALCN channel auxiliary factor 1)
- NALF2 (NALCN channel auxiliary factor 2)
- SLC24A2 (solute carrier family 24 member 2)
- SLC24A4 (solute carrier family 24 member 4)
- SLC8A1 (solute carrier family 8 member A1)
- SLC8A2 (solute carrier family 8 member A2)
- SLC8A3 (solute carrier family 8 member A3)
- TRPM1 (transient receptor potential cation channel subfamily M member 1)
- TRPV1 (transient receptor potential cation channel subfamily V member 1)
- TRPV2 (transient receptor potential cation channel subfamily V member 2)
- TRPV3 (transient receptor potential cation channel subfamily V member 3)
- TRPV5 (transient receptor potential cation channel subfamily V member 5)
- TRPV6 (transient receptor potential cation channel subfamily V member 6)

GO term: calcium ion import into cytosol
The directed movement of calcium ion into a cytosol.
Identifier: GO:1902656
Parent terms: is a calcium ion transport
Child terms with annotated genes: calcium ion import across plasma membrane (24)
